epidermolysis bullosa simplex 5A Ogna type
Mus musculus, Alliance of Genome Resources disease annotations

An epidermolysis bullosa simplex characterized by skin blisters originating in the deepest areas of the basal cell cytoplasm just above the hemidesmosomes, skin bruising and that has material basis in heterozygous mutation in the PLEC1 gene on chromosome 8q24.

Identifier: DOID:0060736
Synonyms: EBS5A; EBS-O; EBSOG; Ebs-Og; epidermolysis bullosa simplex 1; epidermolysis bullosa simplex Ogna type
Parent terms: is a autosomal dominant disease; is a epidermolysis bullosa simplex
Evidence codes: IEA electronic annotation; TAS traceable author statement

Associated genes (1):
- Plec (plectin): implicated, TAS (Plec<tm7.1Gwi>) PMID:22144912; TAS (Plec<tm2Gwi>) PMID:9389647; TAS (Plec<tm1Gwi>) PMID:9389647 | implicated via orthology, IEA based on PLEC (Hsa)
